Set: UPCISCC154
Species: Homo sapiens
Database: Harmonizome dataset DepMap CRISPR Gene Dependency
Description: Oral Cavity Squamous Cell Carcinoma cell line (Cancer Dependency Map)
Link: https://depmap.org/portal/cell_line/ACH-001229
Set type: cell line
Association: gene-cell line associations by sensitivity of cell line to gene knockdown
Measurement: relative cell proliferation

Genes (104):
UGT2B7, SOX7, ZER1, MSL3, UBE3A, MEOX1, CXCL5, ANXA8, LYRM7, ZNF674, IL21R, MBL2, ELN, GEN1, NFKB2, DYNC1LI2, TNFAIP3, SLC22A9, CBLB, TM4SF5, PRG3, DCAF15, IFNA2, SIAH3, VPS4B,
TRIM50, FAM194C, BBS9, SFXN2, RHNO1, RFFL, ZNF285, TCEA3, ERBB3, LYSMD2, DDI2, TP63, CXCL1, SPP1, PRR30, PRSS50, MYL9, DMAC1, GAL3ST1, IRF2, QPRT, NDUFV2, HGFAC, NDUFA9, STAT4,
CD80, KRT72, CLCNKB, KLHDC4, PIPOX, ADGRE3, SLC22A15, HDAC8, TMEM126B, TIMP4, CHST9, SYT17, FOSL2, NDUFS7, WDR59, ITGA10, SPINT2, SLC22A17, VSX2, CYB5D2, KCNG1, MKRN2, BLCAP, ELOVL3, AOC3,
NDUFA10, CIMIP4, ADPRHL1, EPHA8, TNF, PTP4A3, NDUFA1, NLRP2, TMEM247, ODR4, NME6, CAND2, EPSTI1, CCNC, FIS1, ECSIT, GJB6, RIPK3, PCYOX1, ESCO2, PPY, EPG5, ORC2, IFNA17, SMOX,
SEMA4A, FBXL20, PLA2G3, GGTLC1
